# breast cancer

Organism: Mus musculus
Source: Rat Genome Database disease ontology annotations
Further genes annotated only to more specific terms: 6756
Evidence codes: IAGP association of genotype and phenotype; IMP mutant phenotype; ISO sequence orthology

An organ system cancer that originates in the mammary gland.

Genes annotated directly (405):
- Rassf1: ISO PMID:18425370 | susceptibility, ISO PMID:18483325
- Chd4: ISO PMID:28486105
- Shmt1: resistance, ISO PMID:17896178
- Bad: disease progression, ISO PMID:17004114
- Ccnd2: disease progression, ISO PMID:30308939
- Adsl (adenylosuccinate lyase): ISO PMID:2937404 | severity, ISO PMID:3690833
- Trp73: ISO PMID:11103943; ISO PMID:11139314; ISO PMID:14732927 | disease progression, ISO PMID:16950799
- Prkaa1: ISO PMID:22562547
- Cav1: IAGP from MouseDO; ISO PMID:15375584; ISO PMID:21965771 | disease progression, ISO PMID:21585620
- Tut4: severity, ISO PMID:21453498
- Aopep: ISO from ClinVar PMID:08128956
- Fance: ISO from ClinVar PMID:25741868
- Fen1: ISO from ClinVar PMID:25741868 | disease progression, ISO PMID:19010819
- Ikbkb: susceptibility, ISO PMID:22562547
- Letmd1: ISO PMID:19208263
- Myo5a: ISO from ClinVar PMID:25741868
- Lcp1 (lymphocyte cytosolic protein 1): ISO from ClinVar PMID:25741868
- Dusp6: ISO PMID:12618338
- Acsl3: ISO PMID:23512947 | disease progression, ISO PMID:28977883
- Rel: ISO PMID:10713699
- Cdc73: exacerbates, ISO PMID:29221126
- Cga: disease progression, ISO PMID:11687975
- Chek2: ISO from ClinVar PMID:10617473; ISO from ClinVar PMID:30441849; ISO from ClinVar PMID:30447919; 5 more | susceptibility, ISO PMID:17145815; ISO PMID:18085035
- Ptk2b: ISO PMID:16457699
- Apc (APC, WNT signaling pathway regulator): IAGP from MouseDO; ISO from ClinVar PMID:25741868
- Ctsd: ISO PMID:12140763
- Notch2: ISO from ClinVar PMID:25741868
- Eif3h: ISO PMID:10362802
- Fancb: ISO from ClinVar PMID:28492532
- Kdr: ISO PMID:10371349
- Cyp17a1: ISO PMID:12631398
- Cdh13: ISO PMID:17764565; ISO PMID:8673923
- Rfc1: ISO from ClinVar PMID:25741868
- Lsp1: ISO PMID:26191300 | susceptibility, ISO PMID:21127985
- Mir221: ISO PMID:32157513
- Tfrc (transferrin receptor): ISO PMID:14965443; ISO from ClinVar PMID:25741868 | severity, ISO PMID:11299801
- H2-Aa: ISO PMID:21245432
- Agtr1a: ISO PMID:23828384
- Col2a1: ISO from ClinVar PMID:25741868
- Wrn: ISO from ClinVar PMID:10069711; ISO PMID:17301258; ISO PMID:19205873
- Nuf2: disease progression, ISO PMID:31140425; ISO PMID:31198978
- Cdk1: disease progression, ISO PMID:17956886 | susceptibility, ISO PMID:19377877
- Casp9: ISO PMID:17011986
- Ncoa3: ISO PMID:20051871
- Drosha: ISO from ClinVar PMID:25741868
- Slc67a1: ISO from ClinVar; ISO from OMIM
- Pten: ISO from ClinVar PMID:10866302; ISO from ClinVar PMID:11918710; ISO PMID:9345101; 1 more | disease progression, ISO PMID:12055674
- Hmmr: susceptibility, ISO from OMIM
- Bmpr1a: ISO from ClinVar PMID:18823382
- Adam28: exacerbates, ISO PMID:19549921
- Cdc25c: ISO PMID:15567944
- Il13ra2: treatment, ISO PMID:11748276; ISO PMID:17438063
- Pmepa1: ISO PMID:14639658
- Kat8: severity, ISO PMID:22199269
- Mapk15: disease progression, ISO PMID:12917323
- Cdk20: ISO from ClinVar PMID:25741868
- Serpine1: ISO PMID:15448007
- Cyp2c38: treatment, ISO PMID:26799162
- Akt1: ISO from OMIM
- Igfbp6: ISO PMID:10069662
- Cd55: disease progression, ISO PMID:15102687; ISO PMID:18676748
- Wnt7b: ISO PMID:15492823
- Timp3: disease progression, ISO PMID:16256342
- Comt: ISO PMID:17507616 | disease progression, ISO PMID:17429315 | susceptibility, ISO PMID:17562079
- Aif1l: severity, ISO PMID:30233209
- Cdkn2a: ISO from ClinVar PMID:26845104 | susceptibility, ISO PMID:10922411
- Palb2 (partner and localizer of BRCA2): ISO from ClinVar PMID:100849; ISO from ClinVar PMID:16199547; ISO from ClinVar PMID:17200668; 6 more
- H19: susceptibility, ISO PMID:18708391
- Rad51d: ISO from ClinVar PMID:10749867; ISO from ClinVar PMID:25741868
- Rad50: ISO from ClinVar PMID:16385572
- Cdk2: disease progression, ISO PMID:18236071
- Igf1r: ISO PMID:21047775
- Ifng: susceptibility, ISO PMID:15900487
- Tnf: ISO PMID:19967414 | susceptibility, ISO PMID:17216494; ISO PMID:18409070
- Ccnb1: ISO PMID:19223507 | disease progression, ISO PMID:19957331
- Srsf5: severity, ISO PMID:17651715
- Igfbp7: ameliorates, ISO PMID:34606580
- Tsc1: ISO from ClinVar PMID:25741868 | disease progression, ISO PMID:15951164
- Sp100 (nuclear antigen Sp100): ISO from ClinVar PMID:25741868
- Map2k2: ISO PMID:10216485
- Kdm5b: treatment, ISO PMID:21369698
- Pms1: ISO from ClinVar PMID:25741868
- Bax: disease progression, ISO PMID:17626754
- Clu: disease progression, ISO PMID:22037783
- Terf1: ISO PMID:18720522
- Esr2: ISO PMID:17904846 | susceptibility, ISO PMID:14633679; ISO PMID:15604249; ISO PMID:16261413; 5 more | treatment, ISO PMID:23700476
- Tnfaip3: ameliorates, ISO PMID:28892081
- Foxd1: ISO from ClinVar PMID:25741868
- Sox2: disease progression, ISO PMID:21822303; ISO PMID:22832207 | treatment, ISO PMID:22561374
- Herpud1: ISO from ClinVar PMID:25741868
- L3mbtl1: severity, ISO PMID:21837478
- Btg2: ISO PMID:16849553
- Tlx3: ISO from ClinVar PMID:25741868
- Kmt2d: ISO PMID:23754336
- Tert: ISO from ClinVar PMID:20301779
- Lifr: ISO from ClinVar PMID:25741868
- Zfhx3: exacerbates, ISO PMID:33217982
- Agt: ISO PMID:23374911; ISO PMID:23828384 | susceptibility, ISO PMID:16823505
- Cyp1a1: ISO PMID:18497059; ISO PMID:21418988
- Bard1: IAGP from MouseDO; ISO from ClinVar PMID:11807980; ISO from ClinVar PMID:12832489 | severity, ISO PMID:16152612 | susceptibility, ISO from OMIM; ISO PMID:14550946; ISO PMID:16768547; 1 more
- Tcf7l2: susceptibility, ISO PMID:24338422
- Sod2: ISO PMID:15883815
- Setd5: ISO PMID:35063407
- Plpp4: ISO PMID:16818692
- Thrb: ISO PMID:12082618; ISO PMID:20082849
- Kiss1r: severity, ISO PMID:17914099
- Rad54l: ISO from OMIM; ISO from ClinVar PMID:25741868
- Stat1: IAGP from MouseDO | disease progression, ISO PMID:17868458
- Cdkn1c: ISO from ClinVar PMID:22634751
- Adm: ISO PMID:16841081
- Grb2: treatment, ISO PMID:17372910
- Ctsb: ISO PMID:9508185
- Eng: treatment, ISO PMID:11691802
- Mmp1a: ISO PMID:18366705 | disease progression, ISO PMID:21835023 | susceptibility, ISO PMID:12473595
- Anxa7: disease progression, ISO PMID:15073110
- Mapt: disease progression, ISO PMID:18668363
- Xrcc3: ISO from OMIM
- Ubr5: exacerbates, ISO PMID:28330927
- Map3k8: ISO PMID:10490831
- Kdm4a: severity, ISO PMID:22199269
- Rad51: ISO from OMIM; ISO PMID:17942895 | resistance, ISO PMID:17301259 | susceptibility, ISO PMID:16624550; ISO PMID:17180310; ISO PMID:17999359; 1 more
- Birc6 (baculoviral IAP repeat-containing 6): ISO from ClinVar PMID:25741868
- Ace: susceptibility, ISO PMID:23828384
- Zfp36: disease progression, ISO PMID:32248342
- Areg: ISO PMID:16438846
- Ghrh: ISO PMID:1973621
- Cdk13: severity, ISO PMID:33292020
- Mir222 (microRNA 222): ISO PMID:32157513
- Gnrh1: severity, ISO PMID:17692113
- Rb1cc1: ISO from ClinVar; ISO from OMIM; ISO PMID:12068296
- Alox5ap: ISO PMID:18843019
- Urod: ISO PMID:2276414
- Csmd3: ISO from ClinVar PMID:25741868
- Mir494: ISO PMID:28055013
- Dll4: disease progression, ISO PMID:20167860
- Ncor2: disease progression, ISO PMID:19904269
- Cyb5r3: susceptibility, ISO PMID:25225034
- Krtap9-20 (keratin associated protein 9-20): ISO from ClinVar PMID:25741868
- Mki67: ISO PMID:21880954 | disease progression, ISO PMID:22004841
- Tlr4: susceptibility, ISO PMID:22560646; ISO PMID:23510418
- Mgmt: severity, ISO PMID:15741301 | susceptibility, ISO PMID:16014702
- Ugt1a1: ISO PMID:16637266
- Slx4: ISO from ClinVar
- Sncg: disease progression, ISO PMID:16821081
- Brca2: IAGP from MouseDO; ISO from OMIM; ISO from ClinVar PMID:10359546; 47 more
- Sult1a1: ISO PMID:16175316
- Pold1: ISO from ClinVar PMID:23376243
- Ccr6: disease progression, ISO PMID:21624121
- Kdm4c: severity, ISO PMID:24952432
- Crp: ISO PMID:21139810
- Rad51c: ISO from ClinVar PMID:17576681
- Cyp1b1: susceptibility, ISO PMID:10739169
- Smad4: ISO from ClinVar PMID:28492532
- Ercc1: susceptibility, ISO PMID:15958648
- Wnt2: ISO PMID:15736421
- Tsg101: ISO PMID:17369844 | disease progression, ISO PMID:10930114 | severity, ISO PMID:10618725
- Ccng1: treatment, ISO PMID:23791885
- Esr1: IAGP from MouseDO; ISO from OMIM; ISO PMID:17553133 | disease progression, ISO PMID:19320640 | susceptibility, ISO PMID:15604249; ISO PMID:19636371 | treatment, ISO PMID:19011961
- Runx2: ISO PMID:32198086
- Map2k7: ISO PMID:32601196 | exacerbates, IMP PMID:21317887
- Muc1: ISO PMID:8869094
- Smad7: ISO from ClinVar PMID:25741868
- Ogg1: ISO PMID:11536371; ISO PMID:16614128 | disease progression, ISO PMID:24395279 | susceptibility, ISO PMID:21153698; ISO PMID:24076439; ISO PMID:24606430
- Fh1: ISO from ClinVar
- Abraxas1: ISO from ClinVar PMID:25741868
- Amh: onset, ISO PMID:19820206
- Map2k3: ISO PMID:12618338; ISO PMID:24233520
- Pole: ISO from ClinVar PMID:23263490
- Igf2 (insulin-like growth factor 2): ISO PMID:18719053
- Msh2: ISO from ClinVar PMID:10080150; ISO from ClinVar PMID:10422993 | susceptibility, ISO PMID:16252083
- Ercc2: susceptibility, ISO PMID:15598761
- Cdh1: ISO from OMIM; ISO from ClinVar PMID:11196175
- Relb (Relb proto-oncogene, NFKB subunit): ISO PMID:21640702; ISO PMID:9724088
- Plau (plasminogen activator, urokinase): ISO PMID:22296682 | treatment, ISO PMID:19500378
- Ppp2r2b: disease progression, ISO PMID:20669227
- Syt13: severity, ISO PMID:36630025
- Rhoc: severity, ISO PMID:12237774
- Krtap9-22 (keratin associated protein 9-22): ISO from ClinVar PMID:25741868
- Igfbp1: ISO PMID:10069662
- Ctr9: ISO from ClinVar PMID:25741868
- Kdm8: ISO PMID:20457893
- Trp53 (transformation related protein 53): IAGP from MouseDO; ISO from OMIM; ISO from ClinVar PMID:10064694; 4 more
- Bcas3: ISO PMID:16855396
- Rhob: severity, ISO PMID:12237774
- Igf1: susceptibility, ISO PMID:17584969
- Hfe: susceptibility, ISO PMID:14973098
- Nod2: susceptibility, ISO PMID:16267612
- Asf1b: disease progression, ISO PMID:21179005
- Atm: ISO from OMIM; ISO from ClinVar PMID:10023947; ISO from ClinVar PMID:10330348; 20 more | susceptibility, ISO PMID:11200774
- Xpo5: susceptibility, ISO PMID:21552306
- Abcg2: ISO from ClinVar PMID:25741868
- Ptprk (protein tyrosine phosphatase receptor type K): ISO from ClinVar PMID:25741868
- Tet2: ISO PMID:30713804
- Adipor1: ISO PMID:18451143
- Egr1: ISO PMID:9212230
- Phb1: ISO from ClinVar | susceptibility, ISO from OMIM; ISO PMID:11377649
- Fgf2: disease progression, ISO PMID:14715109 | susceptibility, ISO PMID:12184408
- Mier3: disease progression, ISO PMID:34242623 | exacerbates, ISO PMID:34242623
- Klk4: disease progression, ISO PMID:18687310 | severity, ISO PMID:19190825
- Pms2: ISO from ClinVar PMID:10479499; ISO from ClinVar PMID:15256438; ISO PMID:17394628
- Kat6b: ISO PMID:23800003
- Tacc3: ISO from ClinVar PMID:25741868
- Thra: ISO PMID:12082618
- Rhoa: disease progression, ISO PMID:18575772 | severity, ISO PMID:12237774
- Plcg1: ISO PMID:9703922
- Brca1: IAGP from MouseDO; ISO from ClinVar PMID:10090482; ISO from ClinVar PMID:10196379; 43 more | susceptibility, ISO PMID:18204050; ISO PMID:7907678
- Polq: ISO from ClinVar PMID:25741868
- Mmp3: ISO PMID:17058024
- Xiap: ISO PMID:19563669
- Igfbp3: ISO PMID:10069662; ISO PMID:15298948; ISO PMID:17287408
- Spint1: severity, ISO PMID:14734471
- 4930550C14Rik: ISO from ClinVar PMID:10330348; ISO from ClinVar PMID:32068069; ISO from ClinVar PMID:32338768; 6 more
- Tsc2 (TSC complex subunit 2): disease progression, ISO PMID:15951164
- Nqo2: susceptibility, ISO from OMIM
- Krt81: susceptibility, ISO PMID:32678982
- Xrcc2: ISO from ClinVar PMID:25330149
- Csnk2a1: ISO PMID:11827167
- Fubp1: exacerbates, ISO PMID:27157613
- Ptgs1: ISO PMID:9521170
- Kras: ISO from OMIM; ISO from ClinVar PMID:15696205; ISO PMID:19820367; 1 more
- Mir31: ISO PMID:32104069
- Kit (Kit proto-oncogene receptor tyrosine kinase): ISO from ClinVar PMID:25741868
- Cdk4: disease progression, ISO PMID:16440198
- Axin2: ISO from ClinVar PMID:21541676
- Nqo1 (NAD(P)H dehydrogenase, quinone 1): ISO from ClinVar PMID:10393869; ISO PMID:23897704; ISO PMID:28264783
- Pak1: ISO PMID:16705121; ISO PMID:17486065; ISO PMID:28055013
- Sult1e1: susceptibility, ISO PMID:15894657; ISO PMID:17372239
- Bik (BCL2-interacting killer): ISO PMID:14633680
- Pdgfa (platelet derived growth factor, alpha): ISO PMID:8619189
- Bag1 (BCL2-associated athanogene 1): disease progression, ISO PMID:11181661
- Mmp1b: ISO PMID:18366705 | disease progression, ISO PMID:21835023 | susceptibility, ISO PMID:12473595
- Il18: ISO PMID:12209760; ISO PMID:19152241
- Tlr2: susceptibility, ISO PMID:22560646
- Csf1: ISO PMID:18172291
- Eed: ISO from ClinVar PMID:25741868
- Bcar1: severity, ISO PMID:15448007
- Fanca: ISO PMID:23021409
- Snw1: susceptibility, ISO PMID:19377877
- Ddx3x: exacerbates, ISO PMID:28761359
- Bmp7: ISO PMID:17004110
- Tyr: ISO from ClinVar PMID:10766867; ISO from ClinVar PMID:1429711
- Skp2: ISO PMID:19350629
- Mme (membrane metallo endopeptidase): ISO from ClinVar PMID:25741868
- Mre11a: ISO from ClinVar PMID:23080121
- Mmp8: disease progression, ISO PMID:17974962; ISO PMID:18366705
- Wt1: disease progression, ISO PMID:19407365
- Timp1: disease progression, ISO PMID:17114213; ISO PMID:17478562; ISO PMID:18172859
- Fgfr2: ISO PMID:17529967; ISO PMID:17529973 | exacerbates, IMP PMID:23185502
- Cdkn1b: ISO PMID:12244302; ISO PMID:18030569; ISO PMID:18174243
- Flcn: ISO from ClinVar PMID:25741868
- Kat2b: severity, ISO PMID:22199269
- Casp8 (caspase 8): ISO from OMIM; ISO from ClinVar PMID:24033266
- Wrap53: ISO from ClinVar; ISO PMID:26460974
- Flna: ISO from ClinVar PMID:25741868
- Foxa1: disease progression, ISO PMID:27524420
- Mdm2: ISO PMID:15844214
- Bcl2l1: ISO PMID:16850344; ISO from ClinVar PMID:25741868
- Cryab: ISO from ClinVar PMID:24033266
- Wif1: ISO PMID:16501252
- Pdgfb: ISO from ClinVar PMID:25741868
- Nbn: ISO from ClinVar PMID:10398434; ISO from ClinVar PMID:11952644 | disease progression, ISO PMID:17337132 | susceptibility, ISO PMID:17899368; ISO PMID:17932350
- Cyp1a2: ISO PMID:18497059
- Ralgds: ISO from ClinVar PMID:25741868
- Fancd2: ISO PMID:16679306; ISO PMID:23897704; ISO from ClinVar PMID:25741868
- Recql4: ISO from ClinVar PMID:25741868
- Adipoq: ISO PMID:16019138; ISO PMID:17192291; ISO PMID:18451143
- Jun: ISO PMID:16733206
- Rac1 (Rac family small GTPase 1): ISO PMID:22345078 | exacerbates, ISO PMID:25557791
- Ptpn13: susceptibility, ISO PMID:24338422
- Ghr: ISO PMID:17287408
- Vdr: ISO PMID:11461072; ISO PMID:15328186; ISO PMID:18419802; 3 more | disease progression, ISO PMID:19124512; ISO PMID:23554871 | onset, ISO PMID:19588543
- Bcas2: ISO PMID:12169396
- Kdm4b: severity, ISO PMID:21445275 | treatment, ISO PMID:21445275
- Ptges3: ISO PMID:20847343
- Mir143: ISO PMID:32104069
- Lrp12: ISO from ClinVar PMID:25741868
- Myd88: exacerbates, ISO PMID:26596839
- Fgfr3: ISO PMID:11329138
- Mc1r: ISO from ClinVar PMID:10631149
- Mir429: ISO PMID:32157513
- Mir21a: ISO PMID:22638884; ISO PMID:32104069; ISO PMID:32157513 | severity, ISO PMID:18812439
- Vti1a: ISO from ClinVar PMID:25741868
- Smarca4: IAGP from MouseDO; ISO from ClinVar
- Map2k1: ISO PMID:10216485
- Ctcf (CCCTC-binding factor): severity, ISO PMID:19737964
- Tnc: ISO from ClinVar PMID:25741868
- Esco2: ISO from ClinVar PMID:25741868
- Fancc: ISO from ClinVar PMID:08128956; ISO PMID:23028338; ISO from ClinVar PMID:28492532
- Ctnna1: ISO from ClinVar PMID:25741868
- Runx3: ISO PMID:16818622
- Rnf20: ISO PMID:18832071
- Wwox: ISO from ClinVar PMID:25741868
- Bmp4: ISO PMID:17004110
- Mlh1: ISO from ClinVar PMID:10446963; ISO from ClinVar PMID:16142001
- Cfb: treatment, ISO PMID:15274022
- Lnpep (leucyl/cystinyl aminopeptidase): ISO PMID:10508127
- Becn1: disease progression, ISO PMID:33292020
- Fanci: ISO from ClinVar PMID:25741868
- Tes (testin LIM domain protein): ISO from ClinVar PMID:25741868 | disease progression, ISO PMID:22957844 | severity, ISO PMID:23715752
- Ung: ISO from ClinVar PMID:25741868
- Rad51b: ISO from ClinVar PMID:16778173
- Nf1: ISO from ClinVar PMID:10712197
- Kat7: severity, ISO PMID:21040551
- Mir152: ISO PMID:26958084
- Alox12 (arachidonate 12-lipoxygenase): disease progression, ISO PMID:19282568
- Mitf: ISO from ClinVar PMID:25741868
- Ebag9: ISO PMID:12160478
- Tgfb1: ISO PMID:7543740 | disease progression, ISO PMID:18075785 | severity, ISO PMID:20640597 | susceptibility, ISO PMID:20232138 | treatment, ISO PMID:2021547
- Brip1: ISO from OMIM; ISO from ClinVar PMID:11301010; ISO PMID:18483852 | onset, ISO PMID:11301010 | susceptibility, ISO PMID:17033622; ISO PMID:19536649; ISO PMID:23357080
- Kdm5c: severity, ISO PMID:22199269
- Apoc3: disease progression, ISO PMID:28715644
- Polh (polymerase (DNA directed), eta (RAD 30 related)): ISO from ClinVar PMID:25741868
- Arid1a: treatment, ISO PMID:26069190
- Exo1: ISO from ClinVar PMID:25741868
- Kdm1a: ISO PMID:23516587 | severity, ISO PMID:22199269
- Ncoa6: ISO PMID:10567404
- Leprotl1: ISO from ClinVar PMID:25741868
- Six1: severity, ISO PMID:9770533
- Chi3l1: severity, ISO PMID:12889595
- Bmp6: ISO PMID:17004110
- F7: ISO PMID:19996301
- Agr2: disease progression, ISO PMID:16598187
- Il6 (interleukin 6): susceptibility, ISO PMID:17594514
- Lhcgr: ISO PMID:17709176 | onset, ISO PMID:12679452 | severity, ISO PMID:17692113
- Epo: ISO PMID:12118093
- Fas: susceptibility, ISO PMID:17183065
- Pon1: susceptibility, ISO PMID:17428620
- Kdm3b: severity, ISO PMID:23266085
- Nfkb1: treatment, ISO PMID:28797847
- Kat5: severity, ISO PMID:22199269
- A1cf: ISO from ClinVar PMID:25741868
- Casp7: disease progression, ISO PMID:23979166
- Ksr1: disease progression, ISO PMID:24909178
- Insr: ISO PMID:8518410 | severity, ISO PMID:17221153
- Wnt9a: ISO PMID:11713592
- Abcb1a: ISO from ClinVar PMID:25741868
- Cbx7: severity, ISO PMID:25351982
- F5: ISO PMID:25407022
- Gstt1: susceptibility, ISO PMID:10564681
- Mutyh (mutY DNA glycosylase): ISO from ClinVar PMID:25741868
- Flt1: ISO PMID:10604730
- H2-Eb1: ISO PMID:16799707 | susceptibility, ISO PMID:11349219
- Icam1: ISO PMID:7686390
- Antxr1: disease progression, ISO PMID:17016666
- Ext1: ISO from ClinVar PMID:28492532
- F11r: disease progression, ISO PMID:19533747
- Gstm1: ISO PMID:15302996 | treatment, ISO PMID:23812950
- Ctla4: ISO PMID:17825114; ISO PMID:20482250
- Casp3: ISO PMID:23979166 | severity, ISO PMID:18227733
- Epor: ISO PMID:12118093
- Pik3ca: IAGP from MouseDO; ISO from OMIM; ISO from ClinVar PMID:15016963
- Gphn: ISO from ClinVar PMID:25741868
- Pgf: disease progression, ISO PMID:22270936
- Gstp1: treatment, ISO PMID:23812950
- Ccne1: disease progression, ISO PMID:17483245
- Nf2: ISO from ClinVar PMID:25741868
- Manf: susceptibility, ISO PMID:8971156
- Csf1r: disease progression, ISO PMID:14734466 | treatment, IMP PMID:25385645
- Pdgfrb: ISO PMID:17390053
- Ddr1: ISO PMID:31578591
- Ccr5: ISO PMID:24301790 | disease progression, ISO PMID:14597737
- Atr: ISO from ClinVar PMID:26845104
- Rerg: severity, ISO PMID:11533059
- Psen2 (presenilin 2): susceptibility, ISO PMID:16474849
- Chd1l: ISO from ClinVar PMID:25741868
- Ret: ISO from ClinVar PMID:10646792
- Ppm1d: ISO from OMIM
- Fgf8: ISO PMID:10023681
- Myc: IAGP from MouseDO; ISO PMID:22614519 | severity, ISO PMID:10706127
- Apex1: susceptibility, ISO PMID:18701435
- Apoe: susceptibility, ISO PMID:15830139
- Terc: ISO PMID:11051224
- Kmt2e: ISO PMID:23754336
- Nme1: disease progression, ISO PMID:8605098
- Mapk1: ISO PMID:15928662
- Shc1: ISO PMID:31202267
- Aim2: ISO from ClinVar PMID:25741868
- Tlr9: ISO PMID:18922969
- Sdhc: ISO from ClinVar PMID:23175444
- Ercc8: ISO from ClinVar PMID:25741868
- Kdm5a: severity, ISO PMID:23266085
- Lta: susceptibility, ISO PMID:11841482; ISO PMID:18409070
- Dusp1: ISO PMID:12618338; ISO PMID:9724088 | disease progression, ISO PMID:19417026 | severity, ISO PMID:22333693
- Kmt2b (lysine (K)-specific methyltransferase 2B): severity, ISO PMID:24491801
- Msh6 (mutS homolog 6): ISO from ClinVar PMID:10508506; ISO from ClinVar PMID:15236168
- Lep: ISO PMID:16019138
- Mir145a: ISO PMID:32104069
- Twist1: disease progression, ISO PMID:27524420
- Cyp19a1: ISO PMID:16875543 | treatment, ISO PMID:23643682; ISO PMID:7053713
- Gpx1: susceptibility, ISO PMID:14744747
- Egfr: ISO PMID:17465220
- Tk1: ISO PMID:10883887
- Akr1a1 (aldo-keto reductase family 1, member A1): ISO PMID:25526449
- Ackr1: ameliorates, ISO PMID:16313795
- Stat3: disease progression, ISO PMID:22374428 | susceptibility, ISO PMID:17639043 | treatment, ISO PMID:15374974; ISO PMID:21740845
- Kdm6a: severity, ISO PMID:22199269; ISO PMID:23266085
- Mcph1: severity, ISO PMID:23296058
- Stk11: ISO from ClinVar PMID:10429655; ISO from ClinVar PMID:17711506
- Map3k1: ISO PMID:17529967; ISO PMID:18036273 | disease progression, ISO PMID:17997823
- F10: ISO PMID:25407022
- Il1b: susceptibility, ISO PMID:21653279
- Nos3: disease progression, ISO PMID:17891484 | susceptibility, ISO PMID:17063466
- Birc2: ISO PMID:12218061
- Itga1: ISO PMID:9408292
- Pramex1: ISO PMID:17624586

Genes annotated directly: IAGP from MouseDO (5):
Erbb2, Espl1, Hgf, Met, Wnt1

Shown not to apply (26):
- Adipoq : no association, ISO PMID:19723917
- Adipor1 : no association, ISO PMID:19723917
- Adipor2 (adiponectin receptor 2)
- Apoe : no association, ISO PMID:16752225
- Bard1 : no association, ISO PMID:16333312; ISO PMID:17333333; ISO PMID:17972171
- Cav1 : no association, ISO PMID:21965771
- Comt : no association, ISO PMID:15285606
- Cyp1a1 : no association, ISO PMID:12496044; ISO PMID:17603290; ISO PMID:9426059
- Esr1 : no association, ISO PMID:15034868; ISO PMID:20846920
- Esr2 : no association, ISO PMID:19321582
- F5 : no association, ISO PMID:25407022
- Hfe : no association, ISO PMID:15894659
- Igfbp1 : no association, ISO PMID:17287408
- Igfbp3 : no association, ISO PMID:12925957
- Igfbp6 : no association, ISO PMID:17287408
- Il18 : no association, ISO PMID:19152241
- Nos3 : no association, ISO PMID:16807677
- Ogg1 : no association, ISO PMID:11536371; ISO PMID:16492928; ISO PMID:16614128; 2 more
- Phb1 : no association, ISO PMID:14652295
- Rnasel (ribonuclease L (2', 5'-oligoisoadenylate synthetase-dependent)): no association, ISO PMID:15330212
- Tgfb1 : no association, ISO PMID:17848193; ISO PMID:20157775
- Tlr4 : no association, ISO PMID:19810822
- Tnf : no association, ISO PMID:11841482; ISO PMID:17216494
- Trp73 : no association, ISO PMID:10634515
- Vdr : no association, ISO PMID:11461072; ISO PMID:14749534; ISO PMID:23300018
- Wrap53 : no association, ISO PMID:25134915

Identifier: DOID:1612
Synonyms: BRCATA; breast malignant neoplasms; breast malignant tumor; breast malignant tumors; cancer of breast; malignant neoplasm breast
Parent terms: is a organ system cancer; is a Breast Neoplasms
Child terms with annotated genes: female breast cancer (10); HER2 negative breast cancer (13); hormone receptor-positive breast cancer (3); hormone receptor-negative breast cancer (14); male breast cancer (2); breast sarcoma (3); breast carcinoma (314); hereditary breast ovarian cancer syndrome (180); Breast Cancer, Familial (6768)
